# response to unfolded protein

Organism: Sus scrofa
Source: Gene Ontology annotations
Aspect: biological process
Evidence codes: IEA electronic annotation

Any process that results in a change in state or activity of a cell or an organism (in terms of movement, secretion, enzyme production, gene expression, etc.) as a result of an unfolded protein stimulus.

Genes annotated directly: involved in, IEA (8):
CREBRF, DNAJB5, ERP44, HERPUD1, HSPD1, HSPH1, JKAMP, STT3B

Further genes annotated to more specific terms (49):
RHBDD1, TM7SF3, NFE2L2, ATF4, OPTN, PARP16, HSPA5, TMTC4, RHBDD2, SERP1, EIF2AK3, WFS1, TSLIG1, ATF3, EDEM3, EDEM2, RPAP2, DERL3, XBP1, ERN2, DERL2, EIF2S1, ERN1, PARP8, YOD1,
HERPUD2, DNAJC3, TMBIM4, ATF6, AMFR, OS9, ERLEC1, PTPN1, DAXX, RNF7, TMBIM6, CREB3, AATF, ABCB10, HSPB8, ERO1A, SELENOS, HSF1, RTCB, STUB1, VAPB, SERP2, BHLHA15, BAG3

Identifier: GO:0006986
Parent terms: is a response to topologically incorrect protein
Child terms with annotated genes: cellular response to unfolded protein (51)
